Organism: Mus musculus
Source: RegNetwork

Targets (215):
Chga, Sirpa, Vps54, Mapk7, Pom121, Sptssb, Cdh7, Coxfa4l2, BC031353, Csnk1d, Ppp2r5c, Usp19, Otud7b, D7Ertd443e, Kdm3b, Ttc9c, 6820408C15Rik, Gprasp1, Reg3g, Mtfp1, Dguok, Kirrel1, Uimc1, Rad9a, Naga,
Phf1, Pld3, Gpm6b, Blvrb, Bcl2l12, Aar2, Cfp, Dhrs3, Sf3b2, Ndn, Mmp14, Oxtr, Zc3h12a, Chst15, Dnajb2, Hmgxb3, Fn1, Pllp, Hapln4, Prph, Tie1, Rab5c, Epb41l3, Tarbp2, Bckdk,
Larp6, Krabd3, Avpi1, Setd7, Dbn1, Tmem60, 2310002L09Rik, Abcd3, Cldn2, Dennd2b, Ccdc93, Slc22a28, Plch2, Mboat2, Blm, Rap1gap2, Spdl1, Angel1, Tbx21, Fbxl5, Isoc1, Ppp1r1b, Nrxn3, Tmem116, Tceal3,
Taco1, Nudt17, Semg1, Azi2, Gip, Stmnd1, 6430571L13Rik, Syt16, Eif1, Sltm, Sit1, Gpx5, Zyx, Azin2, Anks3, Wfdc6a, Nptx2, Erlin2, Cirbp, Npm3, Ccl5, Vldlr, Sst, Wfdc6b, Alpl,
Mypop, C87436, Nxf2, Lbp, Ghrh, Tcl1b2, Glycam1, Ap2a1, Pkmyt1, Accsl, BC031181, Dctn2, Coil, Lypd3, Rem2, Tgfbr3, Fbxo46, P4ha2, Col1a1, Vps37d, Ctdspl, Abp1, Slc25a5, Cd40, Racgap1,
St13, Asxl2, Tm6sf1, Cds2, Hif1an, Prr3, Tshz1, Ipo9, Magi1, Gpr3, Mbd6, Clec12b, Saraf, Kmt5b, Tmem145, Acvr1, Mcpt1, Pitpna, Nol4, Hdac3, Macf1, Septin3, Hdgf, Setdb1, St8sia3,
Scamp5, Pde6d, Sh3gl3, Vim, Slc22a30, Larp1, Tppp3, Slco3a1, Htatsf1, Nlrp4c, Bacc1, Fos, AI118078, Slc22a29, Slc46a3, Plekha4, Nr1h2, Lipk, Tmem88, Maf1, Sh3glb2, Egr2, Chst10, Ube2frt, Tnrc6b,
Ttc39b, Lyzl1, Snx15, Pcdh12, Hhex, Zfp952, Arhgap39, Ca4, Impdh1, Tspan31, Hcst, Gdpd5, Tagln3, Dema1, Zbtb4, P4htm, Gmds, Esyt2, Map3k11, Fbln7, Ptpn1, Irf1, BC003266, Celsr1, Pnpla6,
4930581F22Rik, Emc3, Nipsnap2, Kdm6b, Trim11, Nav3, Nanos1, Tceal6, Copz2, Nf2, Carf, Ascc2, Itm2a, Hddc3, H4c8

Regulator: mmu-miR-540-3p
